Organism: Mus musculus
Source: CellMarker 2.0
Tissue: Intestinal crypt
Condition: normal

Marker genes (23):
- Dmbt1 (deleted in malignant brain tumors 1): single-cell sequencing (PMID 26287467)
- Rpsa (ribosomal protein SA): single-cell sequencing (PMID 26287467)
- Cyp2c29 (cytochrome P450, family 2, subfamily c, polypeptide 29): single-cell sequencing (PMID 26287467)
- Cyp3a11 (cytochrome P450, family 3, subfamily a, polypeptide 11): single-cell sequencing (PMID 26287467)
- Crip1 (cysteine-rich protein 1): single-cell sequencing (PMID 26287467)
- Rpl27a (ribosomal protein L27A): single-cell sequencing (PMID 26287467)
- Reg3g (regenerating islet-derived 3 gamma): single-cell sequencing (PMID 26287467)
- Reg4 (regenerating islet-derived family, member 4): single-cell sequencing (PMID 26287467)
- Prxl2a (peroxiredoxin like 2A): reported as Fam213a; single-cell sequencing (PMID 26287467)
- Prap1 (proline-rich acidic protein 1): single-cell sequencing (PMID 26287467)
- Rn45s (45S pre-ribosomal RNA): single-cell sequencing (PMID 26287467)
- Apoc3 (apolipoprotein C-III): single-cell sequencing (PMID 26287467)
- Rps19 (ribosomal protein S19): single-cell sequencing (PMID 26287467)
- Ndrg1 (N-myc downstream regulated gene 1): single-cell sequencing (PMID 26287467)
- Apoa1 (apolipoprotein A-I): single-cell sequencing (PMID 26287467)
- Oat (ornithine aminotransferase): single-cell sequencing (PMID 26287467)
- Rps12 (ribosomal protein S12): single-cell sequencing (PMID 26287467)
- Guca2b (guanylate cyclase activator 2b): single-cell sequencing (PMID 26287467)
- Chgb (chromogranin B): single-cell sequencing (PMID 26287467)
- Apoa4 (apolipoprotein A-IV): single-cell sequencing (PMID 26287467)
- Reg1 (regenerating islet-derived 1): single-cell sequencing (PMID 26287467)
- Slc5a1 (solute carrier family 5 (sodium/glucose cotransporter), member 1): single-cell sequencing (PMID 26287467)
- Tmem38b (transmembrane protein 38B): single-cell sequencing (PMID 26287467)

Cell type: Early enterocyte precursor cell, Intestinal crypt
Cell Ontology: CL:0000584
Papers: Single-cell messenger RNA sequencing reveals rare intestinal cell types. Nature 2015 (PMID 26287467)
